GO term: low-density lipoprotein particle
Species: Mus musculus
Database: Gene Ontology annotations
Description: A lipoprotein particle, rich in cholesterol esters and low in triglycerides that is typically composed of APOB100 and APOE and has a density of 1.02-1.06 g/ml and a diameter of between 20-25 nm. LDL particles are formed from VLDL particles (via IDL) by the loss of triglyceride and gain of cholesterol ester. They transport endogenous cholesterol (and to some extent triglycerides) from peripheral tissues back to the liver.
Identifier: GO:0034362
Synonyms: LDL complex; LDL particle; low-density lipoprotein complex
Parent terms: is a plasma lipoprotein particle
Aspect: cellular component
Evidence codes: IBA biological aspect of ancestor; IDA direct assay; IEA electronic annotation; ISO sequence orthology; ISS sequence or structural similarity

Genes annotated directly (9):
- Apoa1 (apolipoprotein A-I): part of, IBA; ISO
- Apoa4 (apolipoprotein A-IV): part of, IBA
- Apob (apolipoprotein B): part of, IBA; ISO; IEA
- Apoc2 (apolipoprotein C2): part of, IBA; IEA; ISO
- Apoe (apolipoprotein E): part of, IDA PMID:15654758; IBA; ISO; IEA
- Apom (apolipoprotein M): part of, IBA; IEA; ISO
- App (amyloid beta precursor protein): part of, ISO
- Pla2g7 (phospholipase A2, group VII (platelet-activating factor acetylhydrolase, plasma)): part of, ISS; IEA; ISO
- Selenos (selenoprotein S): part of, IEA; ISO
